# foci

Organism: Homo sapiens
Source: Harmonizome dataset Phosphosite Textmining Biological Term Annotations
Set type: biological term
Association: protein-biological term associations by occurrence of biological term in abstracts of publications describing phosphosite on protein
Measurement: association by text-mining

Genes (102):
H2AC13, CDK1, TP53, SP1, MET, H3C1, HELB, POLH, HNRNPK, SMAD2, JUN, ATM, RAD17, DCLRE1C, MAPK8, FANCE, CIZ1, YAP1, HERC2, EXO1, MYC, BRCA1, WWTR1, BLM, TP53BP1,
MAPK14, CREB1, CDC25C, GSK3B, CENPA, RPS6KB1, H3C2, ADD1, CDC25A, CHEK1, DNMT1, ATF1, PRKCZ, RAD52, XRCC6, KRT8, UIMC1, BRIP1, CHD4, LRATD1, CENPT, H3-3B, TOPBP1, AGAP2, H2BC15,
STAT3, PTK2, LCK, RPS3, RACK1, CHEK2, MAPK3, TTK, SMN1, CDK2, FANCD2, RB1, CTNND1, SMAD5, AKT1, SMC1A, BUB1, RPA2, SRC, EGFR, TRIM28, RAD51, ATF2, CBX3, ERBB4,
TERF1, SMAD1, LDLRAP1, NPAT, NKX3-1, NBN, GJA1, BAD, PRKDC, LIG1, ATRIP, ANKRD28, NFATC4, NABP2, TDP1, PTPN6, ATR, TLK1, CFL1, MDC1, H2AX, ZFP36, FEN1, MAPK1, TERF2,
NPM1, CDC25B
